# N-acetyltransferase activity

Organism: Candida parapsilosis CDC317
Source: Gene Ontology annotations
Aspect: molecular function
Evidence codes: IEA electronic annotation

Catalysis of the transfer of an acetyl group to a nitrogen atom on the acceptor molecule.

Genes annotated directly (1):
- CPAR2_202100 (ribosome biosynthesis protein): enables, IEA

Further genes annotated to more specific terms (7):
CPAR2_200440, CPAR2_203180, CPAR2_301830, ESA1, GCN5, HAT1, RTT109

Identifier: GO:0008080
Parent terms: is a acetyltransferase activity
Child terms with annotated genes: protein N-acetyltransferase activity (6); azetidine-2-carboxylic acid acetyltransferase activity (1)
